Relations of Homo sapiens CYP7B1 in MSigDB transcription factor motif sets, through Pathway Commons

CYP7B1 has its expression controlled by MAZ; NRF1.